Organism: Mus musculus
Source: Gene Ontology annotations
Aspect: biological process
Evidence codes: IDA direct assay; IEA electronic annotation; IMP mutant phenotype; ISO sequence orthology; ISS sequence or structural similarity

Genes annotated directly (10):
- F2r (coagulation factor II thrombin receptor): involved in, ISS; IEA; ISO
- Filip1l (filamin A interacting protein 1-like): acts upstream of or within, IMP PMID:38232727
- Lrrc25 (leucine rich repeat containing 25): acts upstream of or within, IMP PMID:30340835
- Il1a (interleukin 1 alpha): acts upstream of or within, IMP PMID:15784728
- Cytl1 (cytokine-like 1): acts upstream of or within, IDA (occurs in heart) PMID:27835665; IMP (occurs in heart; happens during response to hydrostatic pressure) PMID:27835665
- Ccdc92 (coiled-coil domain containing 92): acts upstream of or within, IMP (occurs in white fat) PMID:36594018
- Hif1a (hypoxia inducible factor 1, alpha subunit): involved in, IMP PMID:18037992
- Clec10a (C-type lectin domain family 10, member A): acts upstream of or within, IMP PMID:15784728
- Timp1 (tissue inhibitor of metalloproteinase 1): acts upstream of or within, IDA PMID:23100531
- Abcg2 (ATP binding cassette subfamily G member 2 (Junior blood group)): acts upstream of or within, IDA PMID:25122876

GO term: connective tissue replacement involved in inflammatory response wound healing
The series of events leading to growth of connective tissue when loss of tissues that are incapable of regeneration occurs, or when fibrinous exudate cannot be adequately cleared, as part of an inflammatory response.
Identifier: GO:0002248
Parent terms: is a connective tissue replacement; part of wound healing involved in inflammatory response
